Transcription factor: NKX3-1 (NK3 homeobox 1)
Species: Homo sapiens
Database: ChEA3 tissue library, upper GI
Content: genes co-expressed with the factor in samples of this tissue

Co-expressed genes (300):
BAP1, GMFB, RP13-93L13.2, SENP7, RP11-179A10.2, HTATSF1P1, PRCP, ARID3A, RP5-994D16.11, RP11-154D6.2, ANKRD1, NOG, SLITRK2, PPARA, NR6A1, EYA1, SLC13A5, TRIM41, LRTM1, ESRRB, CTD-2299E8.1, HMGN1P14, RP11-93O17.2, RPS3AP46, PLEKHA3,
OSBPL6, PCDHGA10, HS3ST1, FADS3, SHOX, SPATA4, NTNG1, SLC3A1, OR9Q1, ADAM17, SLC30A7, WIPF3, TTC39C, ZNF414, MIXL1, NABP1, SLC2A4, ZNF268, ME2, TPH1, ZNF26, KLLN, SYT14, RIC8B, RDH11,
GPM6A, GRIN2A, GTF2IP13, PTEN, MYOG, RP11-217O12.1, TTC19, AC006509.7, TMEM106B, CRB1, SLC60A2P1, RP11-484L7.1, RP11-617J18.1, BTBD7P1, SULT1A1, MIA2, PPM1N, PCDHB1, RP11-347C12.9, COX7B, GCNT4, BICC1, GIGYF1, GSTM3, ARHGEF26,
PLD5, CCNI2, UGT2B11, PLCE1, SOCS2, RP3-455H14.1, AC000367.1, RP11-229P13.2, HMGB1P32, PCNX2, OR2AH1P, SCIN, SENP5, CDIN1, ZBTB20, SCYL3, WDR43, TRABD2A, ZNF426, SINHCAFP3, MIMS1, APOOL, LCMT2, HS3ST3B1, RP11-93H10.1,
ZNF70, SLX4IP, ADH6, USF1, PRRG3, CADPS, KLHL30, EIF3LP3, PAX5, MARCHF6, SIX3, RPL23AP26, SPATA17, RP11-628J14.1, SRGAP1, UBE2W, BZW1, MGAT2P1, RP5-928E24.4, THUMPD1P1, HSPA8P17, FAM124A, BROX, USP8, DCD,
RPL13AP, MSR1, RP11-22C8.1, ZNF397, MACC1, AC025750.7, TULP4, RPSAP48, LMO3, RP11-24B13.2, RP11-77P16.1, RP1-34L19.1, OR52N4, CACNA1A, GPR32P1, SRSF6, PLA2G4C, CARD8, RP11-694O4.1, IL4, RPS2P41, RIT1, PAN3, RIC3, RP11-290O12.1,
ATAD3C, RPS26P56, EMX2, OR4C50P, SDC3, CTD-2224J9.8, USP27X, KPNB1, RNF6P1, KLHL34, RP11-609L23.2, B3GAT2, MMAB, IMMP1LP3, RP11-325O24.5, RP11-38O23.4, ZNF557, EEF1B2P5, AVL9, NF1P6, BMPR1B, RP11-354K4.1, RP11-64C12.7, RP6-166C19.22, RP11-100N3.2,
RNF152, LLNLF-187D8.1, RP11-480O10.2, RP11-143N13.3, GVINP2, AC016772.4, HAO1, GBP1P1, H4C15, RPS17P15, RPS10P27, SSX9P, LL0XNC01-16G2.1, MRPS18BP2, KRT18P16, RP11-60C6.3, RP1-321E8.4, RP11-142L4.2, HNRNPCP10, IREB2, RP11-1072C15.7, FYTTD1P1, OR7D1P, FGF12, RP11-336N8.1,
AC098614.3, RP11-497J7.1, EIF3KP3, TUBB4BP2, UBE2V2P1, GNAI2P2, RPSAP67, ZNRF4, NUDT19P4, HEPACAM, SLAMF1, KRT18P8, ZFAND6P1, RP11-115D7.3, RP11-334E6.2, COMP, IGBP1P4, CTC-461H2.3, RP11-681L4.2, KRT8P2, RP11-474C8.3, RP11-561N12.2, NPM1P42, RP11-521P1.1, CALM1P2,
XXBAC-BPGBPG34I8.2, RPS26P49, RPL34P3, GABBR2, RP11-386B13.1, CNOT6L, CHMP3, RP11-589M4.2, ZNHIT1P1, FBXL17, OR11H1, CPEB1, SPMAP1, DYTN, RP11-115A15.4, ZNF83, VN2R1P, RP11-25P11.2, RP1-127B20.4, PRSS46P, UBXN6, OR10R3P, RP11-66N5.2, SLC16A14P1, ZNF7,
CTD-2313N18.8, OR2A2, KRT18P46, RNASEH2B, KXD1, RPL32P28, RP13-266I11.1, BTN3A2, DPP6, LMOD3, RP11-677O4.4, RP11-415I12.1, CST2, ZNF280B, FBXO33, RP11-21G20.4, EIF4E2P2, RP11-44N17.1, XKR3, FOXP1, MAEA, SPATA12, SOD1P1, TMPOP1, MAST4,
RP11-216M21.4, KRT8P43, MIX23, C10orf67, RGS16, RP11-75A9.1, RP11-435O11.5, RP11-586E1.1, FGF8, RPSAP33, NDUFS5P5, CTD-2102P23.1, ZNF541, RBM22P2, AC005351.1, MAFF, COX5BP2, RP11-744O11.2, RNF122, CHCT1, IRF2BPL, TERF1P3, USP17L6P, RP11-507K13.6, EEF1A1P31
